increased protein phosphorylation during mitotic G1 phase
Schizosaccharomyces pombe, PomBase single-locus phenotype annotations

A cellular process phenotype observed in the vegetative growth phase of the life cycle in which the phosphorylation of one or more specific proteins, or of specific protein sites, occurs to a greater extent than normal during G1 phase of the mitotic cell cycle.

Identifier: FYPO:0004354
Synonyms: increased protein phosphorylation during mitotic G1 phase during vegetative growth; increased protein phosphorylation during mitotic G1-phase; increased protein/peptide phosphorylation during mitotic G1 phase
Parent terms: is a increased protein phosphorylation during vegetative growth

Genes whose perturbation gives this phenotype (1):
- clp1 (Cdc14 family protein phosphatase Clp1): clp1delta (deletion, Western blot assay) PMID:15128870; clp1-D257A (amino_acid_mutation, Not assayed or wild type, Western blot assay) PMID:16950131
